Set: Poikilocytosis MP:0002643
Species: Mus musculus
Database: Enrichr library MGI Mammalian Phenotype Level 4 2024
Set type: genes associated with a phenotype
Resource: http://www.informatics.jax.org/

Genes (27):
Nfe2l2, Hba-x, Foxp3, Klf1, Uros, Add2, Trf, Nckap1l, Ank1, Slc4a1, Gata1, Prdx1, Atp4a, Rasa3, Sptb, Hbb, Bnip3l, Exoc6, Lig1, Slc11a2, Hba-a1, Spta1, Pdgfrb, Jak2, Nek1,
Arid4a, Scarb1
